Organism: Aspergillus nidulans FGSC A4
Source: Gene Ontology annotations
Aspect: biological process
Evidence codes: IBA biological aspect of ancestor

Genes annotated directly: involved in, IBA (8):
ANIA_08109, ANIA_03700, xdhA, ANIA_02666, ANIA_04336, ANIA_00942, ANIA_08552, ANIA_00774

GO term: fructose biosynthetic process
The chemical reactions and pathways resulting in the formation of fructose, the ketohexose arabino-2-hexulose.
Identifier: GO:0046370
Synonyms: fructose anabolism; fructose biosynthesis; fructose formation; fructose synthesis
Parent terms: is a fructose metabolic process; is a hexose biosynthetic process
